N-acetylgalactosamine 6 sulfatase (GALNS)
Therapeutic Target Database, successful target

Gene: GALNS
Synonyms: N-acetylgalactosamine-6-sulfate sulfatase; N-acetylgalactosamine-6-sulfatase; Galactose-6-sulfate sulfatase; GalNAc6S sulfatase; GalN6S; Chondroitinsulfatase; Chondroitinase
Class: Sulfuric ester hydrolase
EC number: EC 3.1.6.4
Function: Catalyzes the chemical reaction of cleaving off the 6-sulfate groups of the N-acetyl-D-galactosamine 6-sulfate units of the macromolecule chondroitin sulfate and, similarly, of the D-galactose 6-sulfate units of the macromolecule keratan sulfate.

Drugs by highest clinical status
Approved: Elosulfase alfa (modulator)
Phase 3: BMN-110 (modulator)
